Organism: Homo sapiens
Source: MSigDB 2026.2.Hs, GO biological process

Members (37):
- NODAL (nodal growth differentiation factor)
- TP63 (tumor protein p63)
- NR0B1 (nuclear receptor subfamily 0 group B member 1)
- STRN3 (striatin 3)
- CNOT9 (CCR4-NOT transcription complex subunit 9)
- PHB1 (prohibitin 1)
- CRY2 (cryptochrome circadian regulator 2)
- VPS18 (VPS18 core subunit of CORVET and HOPS complexes)
- HDAC1 (histone deacetylase 1)
- KANK2 (KN motif and ankyrin repeat domains 2)
- ZBTB7A (zinc finger and BTB domain containing 7A)
- CALR (calreticulin)
- BRCA1 (BRCA1 DNA repair associated)
- LBH (LBH regulator of Wnt signaling pathway)
- BMAL1 (basic helix-loop-helix ARNT like 1)
- CRY1 (cryptochrome circadian regulator 1)
- PIAS2 (protein inhibitor of activated STAT 2)
- ISL1 (ISL LIM homeobox 1)
- TCF21 (transcription factor 21)
- TCF7L2 (transcription factor 7 like 2)
- HEYL (hes related family bHLH transcription factor with YRPW motif like)
- VPS11 (VPS11 core subunit of CORVET and HOPS complexes)
- CNOT2 (CCR4-NOT transcription complex subunit 2)
- NCOR1 (nuclear receptor corepressor 1)
- SFRP1 (secreted frizzled related protein 1)
- CDK12 (cyclin dependent kinase 12)
- FOXP1 (forkhead box P1)
- CLOCK (clock circadian regulator)
- NCOR2 (nuclear receptor corepressor 2)
- SIRT1 (sirtuin 1)
- CNOT1 (CCR4-NOT transcription complex subunit 1)
- HMGA2 (high mobility group AT-hook 2)
- FOXH1 (forkhead box H1)
- ZNF366 (zinc finger protein 366)
- PER1 (period circadian regulator 1)
- SMARCA4 (SWI/SNF related BAF chromatin remodeling complex subunit ATPase 4)
- DAB2 (DAB adaptor protein 2)

Gene list: GOBP_NEGATIVE_REGULATION_OF_INTRACELLULAR_STEROID_HORMONE_RECEPTOR_SIGNALING_PATHWAY
negative regulation of intracellular steroid hormone receptor signaling pathway
Exact source: GO:0033144
